Relations of Homo sapiens NAV1 in curated interaction databases, through Pathway Commons

NAV1 interacts with AGAP1 (IntAct/BioGRID) [PMID 27173435]; AMOT (BioGRID) [PMID 34079125]; AP2B1 (BioGRID) [PMID 34079125]; APC (IntAct/BioGRID) [PMID 20936779]; APLNR (BioGRID) [PMID 33961781]; APP (BioGRID) [PMID 21832049]; ATG16L1 (BioGRID) [PMID 37689310]; BACE2 (BioGRID) [PMID 33961781]; BCAR1 (BioGRID) [PMID 33001583]; BLOC1S6 (BioGRID) [PMID 33961781]; BORCS6 (BioGRID) [PMID 34079125]; BRK1 (BioGRID) [PMID 33961781]; CBY1 (IntAct/BioGRID) [PMID 27173435]; CCT8L2 (BioGRID) [PMID 33961781]; CD80 (BioGRID) [PMID 33961781]; CDC25B (IntAct/BioGRID) [PMID 27173435]; CDC25C (IntAct/BioGRID) [PMID 27173435]; CEP128 (IntAct/BioGRID) [PMID 26638075]; CEP135 (IntAct/BioGRID) [PMID 26638075, 34079125]; CEP192 (IntAct) [PMID 35709258]; CEP43 (IntAct/BioGRID) [PMID 26638075]; CEP89 (IntAct/BioGRID) [PMID 26638075]; CGN (IntAct/BioGRID) [PMID 27173435]; COG6 (IntAct/BioGRID) [PMID 28514442, 33961781]; COPZ1 (BioGRID) [PMID 35271311].
NAV1 interacts with DCLK1 (IntAct/BioGRID) [PMID 27173435]; DCTN1 (BioGRID) [PMID 34079125]; DDIT4L (IntAct/BioGRID) [PMID 32296183]; DENND1A (IntAct/BioGRID) [PMID 27173435]; DENND4C (IntAct/BioGRID) [PMID 27173435]; DISC1 (IntAct/BioGRID) [PMID 31413325, 33961781]; DTNBP1 (IntAct/BioGRID) [PMID 26186194, 28514442, 33961781]; DUSP16 (BioGRID) [PMID 33961781]; EEF1AKMT3 (BioGRID) [PMID 33961781]; EFTUD2 (BioGRID) [PMID 28515276]; EIF4E2 (IntAct/BioGRID) [PMID 27173435]; ELAVL1 (BioGRID) [PMID 19322201]; ERP29 (IntAct/BioGRID) [PMID 30021884]; EXOC1 (IntAct) [PMID 31413325]; FBXW11 (BioGRID) [PMID 25515538]; FKBP8 (BioGRID) [PMID 32877691]; FPR1 (BioGRID) [PMID 33961781]; GCC1 (IntAct/BioGRID) [PMID 25416956, 32296183]; GIGYF1 (IntAct/BioGRID) [PMID 27173435]; GIGYF2 (IntAct/BioGRID) [PMID 27173435]; GOLGA1 (BioGRID) [PMID 34079125]; GPR17 (BioGRID) [PMID 33961781]; GPR182 (BioGRID) [PMID 33961781]; GPR45 (BioGRID) [PMID 33961781]; HDAC1 (BioGRID) [PMID 34709266].
NAV1 interacts with HDAC4 (IntAct/BioGRID) [PMID 27173435]; HNRNPL (BioGRID) [PMID 28611215]; HOOK2 (IntAct) [PMID 34882091]; HRAS (BioGRID) [PMID 30639242]; INPP5E (IntAct/BioGRID) [PMID 27173435]; KCTD3 (IntAct/BioGRID) [PMID 27173435]; KDM1A (BioGRID) [PMID 34079125, 34709266]; KIF13B (IntAct/BioGRID) [PMID 27173435]; KIF14 (BioGRID) [PMID 31586073]; KIFAP3 (BioGRID) [PMID 30217970]; KRT27 (BioGRID) [PMID 33961781]; KRT31 (IntAct/BioGRID) [PMID 25416956, 32296183]; KRT38 (BioGRID) [PMID 33961781]; KRT8 (BioGRID) [PMID 34079125]; KSR1 (IntAct/BioGRID) [PMID 27173435]; LCK (BioGRID) [PMID 34079125]; LIMA1 (IntAct/BioGRID) [PMID 27173435]; LRFN1 (IntAct/BioGRID) [PMID 27173435]; MAGEA8 (BioGRID) [PMID 33961781]; MAGI1 (IntAct/BioGRID) [PMID 27173435]; MAP3K14 (IntAct/BioGRID) [PMID 28514442, 33961781]; MAPK1 (IntAct/BioGRID) [PMID 23602568]; MAPKAP1 (IntAct/BioGRID) [PMID 27173435]; MAPRE1 (BioGRID) [PMID 25065758, 29162697, 34079125, 35271311]; MAPRE3 (BioGRID) [PMID 34079125].
NAV1 interacts with MAST3 (IntAct/BioGRID) [PMID 27173435]; MED4 (IntAct/BioGRID) [PMID 25281560]; MFSD4A (BioGRID) [PMID 33961781]; NADK (IntAct/BioGRID) [PMID 27173435]; NDC80 (BioGRID) [PMID 34079125]; NF1 (IntAct/BioGRID) [PMID 27173435]; NUP62CL (BioGRID) [PMID 33961781]; OPRL1 (BioGRID) [PMID 33961781]; P2RY10 (BioGRID) [PMID 33961781]; PCM1 (IntAct/BioGRID) [PMID 26638075, 34079125]; PDCD1 (IntAct/BioGRID) [PMID 28514442]; PEX14 (BioGRID) [PMID 34079125]; PFN1 (BioGRID) [PMID 34079125]; PHF21A (BioGRID) [PMID 34709266]; PLEKHG7 (BioGRID) [PMID 33961781]; PPA1 (BioGRID) [PMID 26344197]; PPA2 (BioGRID) [PMID 26344197]; PPM1H (IntAct/BioGRID) [PMID 27173435]; PPP1CC (BioGRID) [PMID 30344098]; PRIMPOL (IntAct/BioGRID) [PMID 32296183]; PTH2R (BioGRID) [PMID 33961781]; QKI (BioGRID) [PMID 33961781]; RCC1 (IntAct/BioGRID) [PMID 26186194, 28514442, 33961781]; RET (BioGRID) [PMID 26638075, 34079125]; RHOT2 (BioGRID) [PMID 32877691].
NAV1 interacts with RNF41 (IntAct/BioGRID) [PMID 26496610, 29560723]; RSRC2 (IntAct/BioGRID) [PMID 32296183]; RTKN (IntAct/BioGRID) [PMID 27173435]; SAMD4B (BioGRID) [PMID 29395067]; SFN (IntAct/BioGRID) [PMID 36931259]; SH3PXD2A (IntAct/BioGRID) [PMID 27173435]; SIPA1L1 (IntAct/BioGRID) [PMID 27173435]; SNCA (BioGRID) [PMID 36634849]; SQSTM1 (BioGRID) [PMID 34079125]; SRGAP2 (IntAct/BioGRID) [PMID 27173435]; SRSF12 (IntAct/BioGRID) [PMID 27173435]; STX4 (BioGRID) [PMID 34079125]; SYDE1 (IntAct/BioGRID) [PMID 27173435]; SYNE3 (BioGRID) [PMID 34079125]; TBC1D32 (BioGRID) [PMID 32060556]; TBC1D4 (IntAct) [PMID 12421765, 14681467]; TESK2 (IntAct/BioGRID) [PMID 27173435]; TOP3B (BioGRID) [PMID 35748872]; TRIM36 (BioGRID) [PMID 34079125]; TRIM37 (BioGRID) [PMID 32908313]; TRIO (BioGRID) [PMID 25065758]; UBXN6 (BioGRID) [PMID 33961781]; VAPB (BioGRID) [PMID 33961781]; VCL (BioGRID) [PMID 34079125]; VIM (BioGRID) [PMID 34079125].
NAV1 interacts with VIRMA (BioGRID) [PMID 29507755]; WASHC3 (IntAct/BioGRID) [PMID 28514442, 33961781]; YWHAB (IntAct/BioGRID) [PMID 24255178, 28514442, 33961781, 35271311, 36931259]; YWHAE (IntAct/BioGRID) [PMID 36931259]; YWHAG (IntAct/BioGRID) [PMID 28514442, 33961781, 35271311, 36931259]; YWHAH (IntAct/BioGRID) [PMID 28514442, 33961781, 35271311, 36931259]; YWHAQ (IntAct/BioGRID) [PMID 36931259]; YWHAZ (IntAct/BioGRID) [PMID 36931259]; ZBTB21 (IntAct/BioGRID) [PMID 27173435]; ZNF638 (IntAct/BioGRID) [PMID 27173435].